positive regulation of hydrogen sulfide biosynthetic process
Macaca mulatta, Gene Ontology annotations

Any process that activates or increases the frequency, rate or extent of hydrogen sulfide biosynthetic process.

Identifier: GO:1904828
Synonyms: positive regulation of hydrogen sulfide anabolism; positive regulation of hydrogen sulfide biosynthesis; positive regulation of hydrogen sulfide formation; positive regulation of hydrogen sulfide synthesis; positive regulation of hydrogen sulphide biosynthesis; positive regulation of hydrogen sulphide biosynthetic process
Parent terms: is a positive regulation of biosynthetic process; is a regulation of hydrogen sulfide biosynthetic process
Regulates: positively regulates hydrogen sulfide biosynthetic process
Aspect: biological process
Evidence codes: IEA electronic annotation

Genes annotated directly (1):
- SP1 (Sp1 transcription factor): involved in, IEA
